Organism: Homo sapiens
Source: Harmonizome dataset CTD Gene-Chemical Interactions
Set type: chemical
Association: gene-chemical associations by manual literature curation
Measurement: association by literature curation

Genes (16):
CXCL8 MYB TRPM8 CRP POR TNF MMP1 TRPA1 USF1 PGR NEDD9 CSF2 CXCL2 TRPV1 IL6 IL1B

Set: Coal Ash
Link: http://ctdbase.org/detail.go?type=chem&acc=D060729
